porphyrin-containing compound metabolic process
Sus scrofa, Gene Ontology annotations

The chemical reactions and pathways involving any member of a large group of derivatives or analogs of porphyrin. Porphyrins consists of a ring of four pyrrole nuclei linked each to the next at their alpha positions through a methine group.

Identifier: GO:0006778
Parent terms: is a tetrapyrrole metabolic process
Child terms with annotated genes: porphyrin-containing compound biosynthetic process (19); porphyrin-containing compound catabolic process (6); heme metabolic process (23)
Aspect: biological process
Evidence codes: IEA electronic annotation

Genes annotated directly: involved in, IEA (4):
ALAS1, ABCB6, UROD, ALAS2

Further genes annotated to more specific terms (21):
COX15, HMOX2, BLVRA, CPOX, ABCC2, FXN, HMBS, COX10, HPX, RSAD1, PGRMC1, UROS, ATP5IF1, ABCB10, A0A286ZXY0, HMOX1, BLVRB, FLVCR1, PPOX, ALAD, FECH
